Disease: congenital myopathy 16
Species: Mus musculus
Database: Alliance of Genome Resources disease annotations
Description: A congenital myopathy that is characterized by onset of hypotonia and tremor in infancy and that has material basis in heterozygous mutation in the MYBPC1 gene on chromosome 12q23. Patients have mildly delayed walking, unsteady gait, proximal muscle weakness, and a high-frequency tremor of the limbs.
Identifier: DOID:0081348
Synonyms: CMYO16; CMYP16; Congenital Myopathy with Tremor; myogenic tremor; MYOTREM
Parent terms: is a autosomal dominant disease; is a congenital myopathy; is a Tremor
Evidence codes: IEA electronic annotation; TAS traceable author statement

Associated genes (1):
- Mybpc1 (myosin binding protein C, slow-type): implicated, TAS (Mybpc1<em1Lbmc>) | implicated via orthology, IEA based on MYBPC1 (Hsa)
